Rarb (retinoic acid receptor, beta)
Mus musculus, DoRothEA, low-confidence levels D and E

Confidence scale: A (highest, curated) to E (lowest, predicted from motifs or co-expression)

Confidence D, positive mode of regulation (59):
Adh5, Akp3, Alpi, Alppl2, Amh, Bcl2, Ccnd1, Cdh13, Cdkn1b, Crabp2, Crebbp, Ep300, Fbp2, Fgfr1, Folr2, Gstp1, Gstp2, Hdac1, Hoxa5, Ibsp, Icam1, Il2, Ins1, Ins2, Jun,
Khsrp, Klf5, Krt1, Krt19, Mapk1, Mif, Myc, Ncoa1, Ncoa3, Ncor1, Nkx2-1, Nol3, Pck1, Plat, Pnrc1, Pou1f1, Prrg1, Ptgs2, Pthlh, Rarg, Rpe65, Rxrg, S100a8, Serpinf1, Sftpb,
Slc5a5, Smarca1, Smarca2, Tert, Tg, Tgm1, Thbd, Thpo, Tpo
